Organism: Homo sapiens
Source: Harmonizome dataset DisGeNET Gene-Disease Associations
Set type: disease
Association: gene-disease associations curated from genetic association studies
Measurement: genetic association by data aggregation from genome-wide association and other genetic association studies

Genes (9):
CCL2, GABPA, IL10, IL33, NFE2L2, TGFB2, TLR2, TLR4, TNF

Set: Acute Ulcerative Colitis
Link: https://www.disgenet.org/browser/0/1/0/C1260710
